MGI Mammalian Phenotype 2017
Organism: Mus musculus
Source: Enrichr
Each entry lists genes associated with a phenotype.

## MP:0003807 camptodactyly
Genes: Cyp51, Prg4, Agrn

## MP:0003811 abnormal hair cortex morphology
Genes: Foxq1, Krt71, Foxn1

## MP:0003813 abnormal hair follicle dermal papilla morphology
Genes: Itgb2, C8ORF44-SGK3, Hr

## MP:0003815 hairless
Genes: Eda, Sox18, Sp6, Hr, Ticrr

## MP:0003820 increased left ventricle systolic pressure
Genes: Wrn, Nos3, S100a1, Fstl3, Ttn, Slc8a1, Raf1

## MP:0003824 decreased left ventricle developed pressure
Genes: Cnot3, Timp3, Fgf2

## MP:0003826 abnormal Mullerian duct morphology
Genes: Dlg1, Pax8, Lamc1, Wnt9b

## MP:0003829 impaired febrile response
Genes: Il1b, Il6, Il1r1, Pzp2, Ptger1, Cckbr, Trpv1, Ptgs2

## MP:0003838 abnormal milk ejection
Genes: Ptprf, Rb1, Oxtr, Gja1

## MP:0003841 abnormal lambdoidal suture morphology
Genes: Lmna, Ednra, Mmp2, Ptch1, Fgfr3

## MP:0003842 abnormal metopic suture morphology
Genes: Itgb1bp1, Bmper, Ehmt1, Frem1

## MP:0003846 matted coat
Genes: Scd1, Zdhhc21, Tmem79, Liph, Pkp3

## MP:0003848 brittle hair
Genes: Krt17, Tmem79, Ercc2, Pkp3, Dsg4, Foxn1, Tgm3

## MP:0003851 skeletal muscle interstitial fibrosis
Genes: Sgcg, Mbnl2, Mmp14, Col6a3, Ighmbp2, Syt7

## MP:0003855 abnormal forelimb zeugopod morphology
Genes: Hoxa11, Rab23, Col1a1, Shh, Prrx1, Xylt1, Rspo2

## MP:0003865 lymph node inflammation
Genes: Polb, Sharpin, Hr, CTSV, Foxp3

## MP:0003867 increased defecation amount
Genes: Npy6r, Cerk, Npy, Lep, CKMT1A, Drd2, Pdyn, Slc18a2

## MP:0003869 ectopic cartilage
Genes: Dlx5, Wnt9a, Hbegf

## MP:0003872 absent heart right ventricle
Genes: Lefty2, Gng5, Foxh1, Isl1

## MP:0003877 abnormal serotonergic neuron morphology
Genes: Tph2, En1, Bdnf, Fev, Slc6a4, PCDHA

## MP:0003880 abnormal central pattern generator function
Genes: Efnb3, Slc12a5, Dmrt3, Chn1, Dscam, Epha4

## MP:0003881 abnormal nephron morphology
Genes: Tk1, Bdkrb2, Six2, Uox, Tlr4, Lgr4

## MP:0003889 enhanced sensorimotor gating
Genes: Cds2, Chst14, Dhrs3

## MP:0003891 increased allantois apoptosis
Genes: Tjp1, Daxx, G6pdx, Ddx11

## MP:0003892 abnormal gastric gland morphology
Genes: Atp4b, Hrh2, Atp4a, Sst, Cckbr, Gast, Foxl1

## MP:0003894 abnormal Purkinje cell innervation
Genes: Cbln1, Tor1a, Plcb4, Dner, Atp2b2, Cacng2

## MP:0003895 increased ectoderm apoptosis
Genes: Ugcg, Dhx9, Hnf4a, Chd8, Zic2

## MP:0003897 abnormal ST segment
Genes: Th, Abcc9, Nkx2-5, Atg5, Vegfa

## MP:0003900 shortened QT interval
Genes: Rnf144b, Ddost, Satb2, Scn5a

## MP:0003913 increased heart right ventricle weight
Genes: Epo, Cavin1, S100a1, Ndufs6, Vegfb

## MP:0003916 decreased heart left ventricle weight
Genes: Tlr2, Lmna, Stk39, Agtr2, Nkx2-5

## MP:0003923 abnormal heart left atrium morphology
Genes: Rxra, Shh, Ttn, Fbn1, Klf3

## MP:0003930 abnormal tooth hard tissue morphology
Genes: Postn, Fam20c, Sp6, Nos2

## MP:0003931 absent molars
Genes: Pax9, Traf6, Msx1, Edar

## MP:0003936 abnormal reproductive system development
Genes: Cyp26a1, Dmrt3, Rdh10, Scrib, Kif7, Insl3, Wnt4, Foxp3

## MP:0003939 abnormal myotome morphology
Genes: Ripply2, Dmrt2, Myf6

## MP:0003941 abnormal skin development
Genes: Abca12, Abhd5, Irf6, Mir205, Lgr4, TP63, Cers3

## MP:0003942 abnormal urinary system development
Genes: Nog, Lzts2, Hoxa13, Mks1

## MP:0003946 renal necrosis
Genes: Gstz1, Bcr, Spta1, Ptgis, Pkhd1

## MP:0003947 abnormal cholesterol level
Genes: Sult2b1, Slc51a, Npc1, Sik3, Dhcr7

